Organism: Homo sapiens
Source: HGNC gene groups

G protein-coupled receptors (1415):
ACKR1 ACKR2 ACKR3 ACKR4 ACKR5 ADCYAP1R1 ADGRA1 ADGRA2 ADGRA3 ADGRB1 ADGRB2 ADGRB3 ADGRD1 ADGRD2 ADGRE1 ADGRE2 ADGRE3 ADGRE4P ADGRE5 ADGRF1 ADGRF2P ADGRF3 ADGRF4 ADGRF5 ADGRG1
ADGRG2 ADGRG3 ADGRG4 ADGRG5 ADGRG6 ADGRG7 ADGRL1 ADGRL2 ADGRL3 ADGRL4 ADGRV1 ADORA1 ADORA2A ADORA2B ADORA3 ADRA1A ADRA1B ADRA1D ADRA2A ADRA2B ADRA2C ADRB1 ADRB2 ADRB3 AGTR1
AGTR2 APLNR AVPR1A AVPR1B AVPR2 BDKRB1 BDKRB2 C3AR1 C5AR1 C5AR2 CALCR CALCRL CASR CCKAR CCKBR CCR1 CCR10 CCR2 CCR3 CCR4 CCR5 CCR6 CCR7 CCR8 CCR9
CCRL2 CELSR1 CELSR2 CELSR3 CHRM1 CHRM2 CHRM3 CHRM4 CHRM5 CMKLR1 CMKLR2 CNR1 CNR2 CRHR1 CRHR2 CX3CR1 CXCR1 CXCR2 CXCR3 CXCR4 CXCR5 CXCR6 CYSLTR1 CYSLTR2 DRD1
DRD2 DRD3 DRD4 DRD5 EDNRA EDNRB F2R F2RL1 F2RL2 F2RL3 FFAR1 FFAR2 FFAR3 FFAR4 FPR1 FPR2 FPR3 FSHR FZD1 FZD10 FZD2 FZD3 FZD4 FZD5 FZD6
FZD7 FZD8 FZD9 GABBR1 GABBR2 GALR1 GALR2 GALR3 GCGR GHRHR GHSR GIPR GLP1R GLP2R GNRHR GNRHR2 GPBAR1 GPER1 GPR101 GPR119 GPR12 GPR132 GPR135 GPR139 GPR141
GPR142 GPR146 GPR148 GPR149 GPR15 GPR150 GPR151 GPR152 GPR153 GPR156 GPR158 GPR160 GPR161 GPR162 GPR17 GPR171 GPR173 GPR174 GPR176 GPR179 GPR18 GPR183 GPR19 GPR20 GPR21
GPR22 GPR25 GPR26 GPR27 GPR3 GPR31 GPR32 GPR33 GPR34 GPR35 GPR37 GPR37L1 GPR39 GPR4 GPR42 GPR45 GPR50 GPR52 GPR55 GPR6 GPR61 GPR62 GPR63 GPR65 GPR68
GPR75 GPR78 GPR79P GPR82 GPR83 GPR84 GPR85 GPR87 GPR88 GPRC5A GPRC5B GPRC5C GPRC5D GPRC6A GRM1 GRM2 GRM3 GRM4 GRM5 GRM6 GRM7 GRM8 HCAR1 HCAR2 HCAR3
HCRTR1 HCRTR2 HRH1 HRH2 HRH3 HRH4 HTR1A HTR1B HTR1D HTR1E HTR1F HTR2A HTR2B HTR2C HTR4 HTR5A HTR5BP HTR6 HTR7 KISS1R LGR4 LGR5 LGR6 LHCGR LPAR1
LPAR2 LPAR3 LPAR4 LPAR5 LPAR6 LTB4R LTB4R2 MAS1 MAS1L MC1R MC2R MC3R MC4R MC5R MCHR1 MCHR2 MLNR MRGPRD MRGPRE MRGPRF MRGPRG MRGPRX1 MRGPRX2 MRGPRX3 MRGPRX4
MTNR1A MTNR1B NMUR1 NMUR2 NPBWR1 NPBWR2 NPFFR1 NPFFR2 NPSR1 NPY1R NPY2R NPY4R NPY5R NPY6RP NTSR1 NTSR2 OPN1LW OPN1MW OPN1MW2 OPN1MW3 OPN1SW OPN3 OPN4 OPN5 OPRD1
OPRK1 OPRL1 OPRM1 OR10A2 OR10A3 OR10A4 OR10A5 OR10A6 OR10A7 OR10AA1P OR10AB1P OR10AC1 OR10AD1 OR10AE1P OR10AE3P OR10AF1P OR10AG1 OR10AH1P OR10AK1P OR10B1P OR10C1 OR10D1P OR10D3 OR10D4P OR10D5P
OR10G1P OR10G2 OR10G3 OR10G4 OR10G5P OR10G6 OR10G7 OR10G8 OR10G9 OR10H1 OR10H2 OR10H3 OR10H4 OR10H5 OR10J1 OR10J2P OR10J3 OR10J4 OR10J5 OR10J6P OR10J7P OR10J8P OR10J9P OR10K1 OR10K2
OR10N1P OR10P1 OR10Q1 OR10Q2P OR10R1P OR10R2 OR10R3P OR10S1 OR10T1P OR10T2 OR10U1P OR10V1 OR10V2P OR10V3P OR10V7P OR10W1 OR10X1 OR10Y1P OR10Z1 OR11A1 OR11G1P OR11G2 OR11H1 OR11H12 OR11H13P
OR11H2 OR11H3P OR11H4 OR11H5P OR11H6 OR11H7 OR11I1P OR11J1P OR11J2P OR11J5P OR11J6P OR11J7P OR11K1BP OR11K1P OR11K2P OR11L1 OR11M1P OR11N1P OR11P1P OR11Q1P OR12D1 OR12D2 OR12D3 OR13A1 OR13C1P
OR13C2 OR13C3 OR13C4 OR13C5 OR13C6P OR13C7 OR13C8 OR13C9 OR13D1 OR13D2P OR13D3P OR13E1P OR13F1 OR13G1 OR13H1 OR13I1P OR13J1 OR13K1P OR13Z1P OR13Z2P OR13Z3P OR14A16 OR14A2 OR14C36 OR14I1
OR14J1 OR14K1 OR14L1 OR1A1 OR1A2 OR1AA1P OR1AB1P OR1AC1P OR1B1 OR1C1 OR1D2 OR1D3P OR1D4 OR1D5 OR1E1 OR1E2 OR1E3 OR1F1 OR1F12P OR1F2P OR1G1 OR1H1P OR1I1 OR1J1 OR1J2
OR1J4 OR1K1 OR1L1 OR1L3 OR1L4 OR1L6 OR1L8 OR1M1 OR1M4P OR1N1 OR1N2 OR1P1 OR1Q1 OR1Q1BP OR1R1 OR1S1 OR1S2 OR1X1P OR1X5P OR2A1 OR2A12 OR2A13P OR2A14 OR2A15P OR2A2
OR2A20P OR2A25 OR2A3P OR2A4 OR2A41P OR2A42 OR2A5 OR2A7 OR2A9P OR2AD1P OR2AE1 OR2AF1P OR2AG1 OR2AG2 OR2AH1P OR2AI1P OR2AJ1 OR2AK2 OR2AL1P OR2AM1P OR2AO1P OR2AP1 OR2AQ1P OR2AS1P OR2AS2P
OR2AT1P OR2AT2P OR2AT4 OR2B11 OR2B2 OR2B3 OR2B4P OR2B6 OR2B7P OR2B8 OR2BH1P OR2C1 OR2C3 OR2D2 OR2D3 OR2E1P OR2F1 OR2F2 OR2G1P OR2G2 OR2G3 OR2G6 OR2H1 OR2H2 OR2H4P
OR2H5P OR2I1 OR2J1 OR2J2 OR2J3 OR2J4P OR2K2 OR2L13 OR2L1P OR2L2 OR2L3 OR2L5 OR2L6P OR2L8 OR2L9P OR2M1P OR2M2 OR2M3 OR2M4 OR2M5 OR2M7 OR2N1P OR2P1P OR2Q1P OR2R1P
OR2S1P OR2S2 OR2T1 OR2T10 OR2T11 OR2T12 OR2T2 OR2T27 OR2T29 OR2T3 OR2T32P OR2T33 OR2T34 OR2T35 OR2T4 OR2T5 OR2T6 OR2T7 OR2T8 OR2U1P OR2U2P OR2V1 OR2V2 OR2W1 OR2W2P
OR2W3 OR2W4P OR2W5 OR2W6P OR2X1P OR2Y1 OR2Z1 OR3A1 OR3A2 OR3A3 OR3A4P OR3A5P OR3B1P OR3D1P OR4A10P OR4A11P OR4A12P OR4A13P OR4A14P OR4A15 OR4A16 OR4A17P OR4A18P OR4A19P OR4A1P
OR4A21P OR4A2P OR4A3P OR4A40P OR4A41P OR4A42P OR4A43P OR4A44P OR4A45P OR4A46P OR4A47 OR4A48P OR4A49P OR4A4P OR4A5 OR4A50P OR4A6P OR4A7P OR4A8 OR4A9P OR4B1 OR4B2P OR4C10P OR4C11 OR4C12
OR4C13 OR4C14P OR4C15 OR4C16 OR4C1P OR4C2P OR4C3 OR4C45 OR4C46 OR4C48P OR4C49P OR4C4P OR4C5 OR4C50P OR4C6 OR4C7P OR4C9P OR4D1 OR4D10 OR4D11 OR4D2 OR4D5 OR4D6 OR4D7P OR4D8P
OR4D9 OR4E1 OR4E2 OR4F13P OR4F14P OR4F15 OR4F16 OR4F17 OR4F1P OR4F21 OR4F28P OR4F29 OR4F2P OR4F3 OR4F4 OR4F5 OR4F6 OR4F7P OR4F8BP OR4F8P OR4G11P OR4G1P OR4G2P OR4G3P OR4G4P
OR4G6P OR4H12P OR4H6BP OR4H6P OR4K1 OR4K11P OR4K12P OR4K13 OR4K14 OR4K15 OR4K16P OR4K17 OR4K2 OR4K3 OR4K4P OR4K5 OR4K6P OR4K7P OR4K8P OR4L1 OR4M1 OR4M2 OR4M2B OR4N1P OR4N2
OR4N3BP OR4N3P OR4N4 OR4N4C OR4N5 OR4P1P OR4P4 OR4Q1P OR4Q2 OR4Q3 OR4R1P OR4R2P OR4R3P OR4S1 OR4S2 OR4T1P OR4U1P OR4V1P OR4W1P OR4X1 OR4X2 OR4X7P OR51A10P OR51A1P OR51A2
OR51A3P OR51A4 OR51A5P OR51A6P OR51A7 OR51A8P OR51A9P OR51AB1P OR51B2 OR51B3P OR51B4 OR51B5 OR51B6 OR51B8P OR51C1 OR51C4P OR51D1 OR51E1 OR51E2 OR51F1 OR51F2 OR51F3P OR51F4P OR51F5P OR51G1
OR51G2 OR51H1 OR51H2P OR51I1 OR51I2 OR51J1 OR51K1P OR51L1 OR51M1 OR51N1P OR51P1P OR51Q1 OR51R1P OR51S1 OR51T1 OR51V1 OR52A1 OR52A4P OR52A5 OR52B1P OR52B2 OR52B3P OR52B4 OR52B5P OR52B6
OR52D1 OR52E1 OR52E2 OR52E3P OR52E4 OR52E5 OR52E6 OR52E7P OR52E8 OR52H1 OR52H2P OR52I1 OR52I2 OR52J1P OR52J2P OR52J3 OR52K1 OR52K2 OR52K3P OR52L1 OR52L2P OR52M1 OR52M2P OR52N1 OR52N2
OR52N3P OR52N4 OR52N5 OR52P1 OR52P2P OR52Q1P OR52R1 OR52S1P OR52T1P OR52U1P OR52V1P OR52W1 OR52X1P OR52Y1P OR52Z1 OR55B1P OR56A1 OR56A3 OR56A4 OR56A5 OR56A7P OR56B1 OR56B2 OR56B3P OR56B4
OR5A1 OR5A2 OR5AC1 OR5AC2 OR5AC4P OR5AH1P OR5AK1P OR5AK2 OR5AK3P OR5AK4P OR5AL1 OR5AL2P OR5AM1P OR5AN1 OR5AN2P OR5AO1P OR5AP1P OR5AP2 OR5AQ1P OR5AR1 OR5AS1 OR5AU1 OR5AW1P OR5AZ1P OR5B10P
OR5B12 OR5B15P OR5B17 OR5B19P OR5B1P OR5B2 OR5B21 OR5B3 OR5BA1P OR5BB1P OR5BC1P OR5BD1P OR5BE1P OR5BH1P OR5BJ1P OR5BK1P OR5BL1P OR5BM1P OR5BN1P OR5BN2P OR5BP1P OR5BQ1P OR5BR1P OR5BS1 OR5BT1P
OR5C1 OR5D13 OR5D14 OR5D15P OR5D16 OR5D17P OR5D18 OR5D2P OR5D3 OR5E1P OR5F1 OR5F2P OR5G1P OR5G3 OR5G4P OR5G5P OR5H1 OR5H14 OR5H15 OR5H2 OR5H3P OR5H4P OR5H5P OR5H6 OR5H7P
OR5H8 OR5I1 OR5J1P OR5J2 OR5J7P OR5K1 OR5K2 OR5K3 OR5K4 OR5L1 OR5L2 OR5M1 OR5M10 OR5M11 OR5M12P OR5M13P OR5M14P OR5M2P OR5M3 OR5M4P OR5M5P OR5M6P OR5M7P OR5M8 OR5M9
OR5P1P OR5P2 OR5P3 OR5P4P OR5S1P OR5T1 OR5T2 OR5T3 OR5V1 OR5W1P OR5W2 OR6A2 OR6B1 OR6B2 OR6B3 OR6C1 OR6C2 OR6C3 OR6C4 OR6C5P OR6C6 OR6C64P OR6C65 OR6C66P OR6C68
OR6C69P OR6C70 OR6C71P OR6C72P OR6C73P OR6C74 OR6C75 OR6C76 OR6C7P OR6D1P OR6E1P OR6F1 OR6J1 OR6K1P OR6K2 OR6K3 OR6K4P OR6K5P OR6K6 OR6L1P OR6L2P OR6M1 OR6M2P OR6M3P OR6N1
OR6N2 OR6P1 OR6Q1 OR6R1P OR6R2P OR6S1 OR6T1 OR6U2P OR6V1 OR6W1P OR6X1 OR6Y1 OR7A10 OR7A11P OR7A15P OR7A17 OR7A18P OR7A19P OR7A1P OR7A2P OR7A3P OR7A5 OR7A8P OR7C1 OR7C2
OR7D11P OR7D1P OR7D2 OR7D4 OR7E100P OR7E101P OR7E102P OR7E103P OR7E104P OR7E105P OR7E106P OR7E108P OR7E109P OR7E10P OR7E110P OR7E111FP OR7E111P OR7E115P OR7E116P OR7E117P OR7E11P OR7E121P OR7E122P OR7E125P OR7E126P
OR7E128P OR7E129P OR7E12P OR7E130P OR7E136P OR7E13P OR7E140P OR7E145P OR7E148P OR7E149P OR7E14P OR7E154P OR7E155P OR7E156P OR7E157P OR7E158P OR7E159P OR7E15P OR7E160P OR7E161P OR7E162P OR7E163P OR7E16P OR7E18P OR7E19P
OR7E1P OR7E21P OR7E22P OR7E23P OR7E24 OR7E25P OR7E26P OR7E28P OR7E29P OR7E2P OR7E31P OR7E33P OR7E35P OR7E36P OR7E37P OR7E38P OR7E39P OR7E41P OR7E43P OR7E46P OR7E47P OR7E4P OR7E53P OR7E55P OR7E59P
OR7E5P OR7E62P OR7E66P OR7E7P OR7E83P OR7E84P OR7E85BP OR7E85P OR7E86P OR7E87P OR7E89P OR7E8P OR7E90P OR7E91P OR7E93P OR7E94P OR7E96P OR7E97P OR7E99P OR7G1 OR7G15P OR7G2 OR7G3 OR7H1P OR7H2P
OR7K1P OR7L1P OR7M1P OR8A1 OR8A2P OR8A3P OR8B10P OR8B12 OR8B1P OR8B2 OR8B3 OR8B4 OR8B5P OR8B6P OR8B7P OR8B8 OR8B9P OR8C1P OR8D1 OR8D2 OR8D4 OR8F1P OR8G1 OR8G2P OR8G3
OR8G5 OR8G7P OR8H1 OR8H2 OR8H3 OR8I1P OR8I2 OR8I4P OR8J1 OR8J2 OR8J3 OR8K1 OR8K2P OR8K3 OR8K4P OR8K5 OR8L1P OR8Q1P OR8R1P OR8S1 OR8S21P OR8T1P OR8U1 OR8U3 OR8U8
OR8U9 OR8V1P OR8X1P OR9A1P OR9A2 OR9A3P OR9A4 OR9G1 OR9G2P OR9G3P OR9G4 OR9G9 OR9H1 OR9I1 OR9I2P OR9I3P OR9K1P OR9K2 OR9L1P OR9M1P OR9N1P OR9P1P OR9Q1 OR9Q2 OR9R1P
OR9S24P OXER1 OXGR1 OXTR P2RY1 P2RY10 P2RY11 P2RY12 P2RY13 P2RY14 P2RY2 P2RY4 P2RY6 P2RY8 PITPNM3 PRLHR PROKR1 PROKR2 PTAFR PTGDR PTGDR2 PTGER1 PTGER2 PTGER3 PTGER4
PTGFR PTGIR PTH1R PTH2R QRFPR RGR RHO RRH RXFP1 RXFP2 RXFP3 RXFP4 S1PR1 S1PR2 S1PR3 S1PR4 S1PR5 SCTR SMO SSTR1 SSTR2 SSTR3 SSTR4 SSTR5 SUCNR1
TAAR1 TAAR2 TAAR3P TAAR4P TAAR5 TAAR6 TAAR7P TAAR8 TAAR9 TACR1 TACR2 TACR3 TAS1R1 TAS1R2 TAS1R3 TAS2R1 TAS2R10 TAS2R12P TAS2R13 TAS2R14 TAS2R15P TAS2R16 TAS2R18P TAS2R19 TAS2R2
TAS2R20 TAS2R22P TAS2R3 TAS2R30 TAS2R31 TAS2R33 TAS2R36 TAS2R37P TAS2R38 TAS2R39 TAS2R4 TAS2R40 TAS2R41 TAS2R42 TAS2R43 TAS2R45 TAS2R46 TAS2R5 TAS2R50 TAS2R60 TAS2R62P TAS2R63P TAS2R64P TAS2R67P TAS2R68P
TAS2R6P TAS2R7 TAS2R8 TAS2R9 TBXA2R TRHR TSHR UTS2R VIPR1 VIPR2 VN1R1 VN1R100P VN1R101P VN1R102P VN1R103P VN1R104P VN1R105P VN1R106P VN1R107P VN1R108P VN1R109P VN1R10P VN1R110P VN1R111P VN1R112P
VN1R11P VN1R12P VN1R13P VN1R14P VN1R15P VN1R16P VN1R17P VN1R18P VN1R19P VN1R2 VN1R20P VN1R21P VN1R22P VN1R23P VN1R24P VN1R25P VN1R26P VN1R27P VN1R28P VN1R29P VN1R3 VN1R30P VN1R31P VN1R32P VN1R33P
VN1R34P VN1R35P VN1R36P VN1R37P VN1R38P VN1R39P VN1R4 VN1R40P VN1R41P VN1R42P VN1R43P VN1R44P VN1R45P VN1R46P VN1R47P VN1R48P VN1R49P VN1R5 VN1R51P VN1R52P VN1R53P VN1R54P VN1R55P VN1R56P VN1R57P
VN1R58P VN1R59P VN1R60P VN1R61P VN1R62P VN1R63P VN1R64P VN1R65P VN1R66P VN1R67P VN1R68P VN1R69P VN1R6P VN1R70P VN1R71P VN1R72P VN1R73P VN1R74P VN1R75P VN1R76P VN1R77P VN1R78P VN1R79P VN1R7P VN1R80P
VN1R81P VN1R82P VN1R83P VN1R84P VN1R85P VN1R86P VN1R87P VN1R88P VN1R89P VN1R8P VN1R90P VN1R91P VN1R92P VN1R93P VN1R94P VN1R95P VN1R96P VN1R97P VN1R98P VN1R99P VN1R9P VN2R10P VN2R11P VN2R12P VN2R13P
VN2R14P VN2R15P VN2R16P VN2R17P VN2R18P VN2R19P VN2R1P VN2R20P VN2R21P VN2R2P VN2R3P VN2R6P VN2R7P VN2R9P XCR1

Uncharacterized (13):
GPR157, GPHRA, TMEM87A, GPR143, TMEM87B, GPR107, GPHRB, TPRA1, GPR180, GPR137B, GPR108, GPR137, GPR137C

Gene group: 7TM proteins
Identifier: HGNC group 2054
Child terms with annotated genes: G protein-coupled receptors (1415); 7TM uncharacterized proteins (13)
